Organism: Rattus norvegicus
Source: Gene Ontology annotations
Aspect: biological process
Evidence codes: ISO sequence orthology

Genes annotated directly (2):
- Adam10 (ADAM metallopeptidase domain 10): involved in, ISO
- Mep1a (meprin A subunit alpha): acts upstream of or within, ISO | involved in, ISO

GO term: epidermal growth factor receptor ligand maturation
Any process leading to the attainment of the full functional capacity of a ligand for an epidermal growth factor receptor. The ligand is functional when it can bind to and activate an epidermal growth factor receptor.
Identifier: GO:0038004
Synonyms: EGFR ligand maturation
Parent terms: is a peptide hormone processing
